GO term: Shu complex
Species: Candida dubliniensis CD36
Database: Gene Ontology annotations
Description: A protein complex involved in error-free DNA post-replication repair (PRR). In Saccharomyces cerevisiae the complex contains Csm2p, Psy3p, Shu1p, and Shu2p.
Identifier: GO:0097196
Parent terms: is a protein-containing complex
Aspect: cellular component
Evidence codes: IEA electronic annotation

Genes annotated directly (1):
- CD36_07090 (uncharacterized protein): part of, IEA
